Organism: Mus musculus
Source: Gene Ontology annotations
Aspect: biological process
Evidence codes: IDA direct assay; IEA electronic annotation; IMP mutant phenotype; ISO sequence orthology

Genes annotated directly (5):
- Cx3cl1 (C-X3-C motif chemokine ligand 1): involved in, ISO
- Il1r2 (interleukin 1 receptor, type II): acts upstream of or within, IMP PMID:23395675
- Ptger4 (prostaglandin E receptor 4 (subtype EP4)): involved in, ISO
- Ptger2 (prostaglandin E receptor 2 (subtype EP2)): involved in, ISO; IEA
- Spag11a (sperm associated antigen 11A): acts upstream of or within, IDA PMID:22535201

GO term: negative regulation of interleukin-1 alpha production
Any process that stops, prevents, or reduces the frequency, rate, or extent of interleukin-1 alpha production.
Identifier: GO:0032690
Synonyms: down regulation of interleukin-1 alpha production; down-regulation of interleukin-1 alpha production; downregulation of interleukin-1 alpha production; negative regulation of IL-1 alpha production
Parent terms: is a regulation of interleukin-1 alpha production; is a negative regulation of interleukin-1 production
Regulates: negatively regulates interleukin-1 alpha production
